Gene set: cadherin
Organism: Homo sapiens
Source: Harmonizome dataset GeneRIF Biological Term Annotations
Set type: biological term
Association: gene-biological term associations from literature-supported statements describing functions of genes
Measurement: association by literature curation

Genes (79):
- ADAM17 (ADAM metallopeptidase domain 17)
- AJUBA (ajuba LIM protein)
- ANGPT1 (angiopoietin 1)
- ATP2B2 (ATPase plasma membrane Ca2+ transporting 2)
- BCR (BCR activator of RhoGEF and GTPase)
- CADM3 (cell adhesion molecule 3)
- CDH1 (cadherin 1)
- CDH11 (cadherin 11)
- CDH13 (cadherin 13)
- CDH16 (cadherin 16)
- CDH17 (cadherin 17)
- CDH2 (cadherin 2)
- CDH23 (cadherin related 23)
- CDH24 (cadherin 24)
- CDH3 (cadherin 3)
- CDH5 (cadherin 5)
- CDH8 (cadherin 8)
- CDKN2A (cyclin dependent kinase inhibitor 2A)
- CSF1R (colony stimulating factor 1 receptor)
- CTNNA1 (catenin alpha 1)
- CTNNB1 (catenin beta 1)
- CTNND1 (catenin delta 1)
- DCHS1 (dachsous cadherin-related 1)
- DNMT3A (DNA methyltransferase 3 alpha)
- DSG2 (desmoglein 2)
- EGF (epidermal growth factor)
- EGFR (epidermal growth factor receptor)
- ESR2 (estrogen receptor 2)
- FAT1 (FAT atypical cadherin 1)
- FAT4 (FAT atypical cadherin 4)
- FGF2 (fibroblast growth factor 2)
- FKBP1B (FKBP prolyl isomerase 1B)
- FLOT1 (flotillin 1)
- FLOT2 (flotillin 2)
- GNA12 (G protein subunit alpha 12)
- GNA13 (G protein subunit alpha 13)
- GNRH1 (gonadotropin releasing hormone 1)
- IL1B (interleukin 1 beta)
- IL23A (interleukin 23 subunit alpha)
- INS (insulin)
- ITGA3 (integrin subunit alpha 3)
- ITGA9 (integrin subunit alpha 9)
- ITGB1 (integrin subunit beta 1)
- JMY (junction mediating and regulatory protein, p53 cofactor)
- JUP (junction plakoglobin)
- KDR (kinase insert domain receptor)
- LGALS3 (galectin 3)
- LIF (LIF interleukin 6 family cytokine)
- LMO4 (LIM domain only 4)
- MAL (mal, T cell differentiation protein (MAL blood group))
- MAPK1 (mitogen-activated protein kinase 1)
- MAPK8 (mitogen-activated protein kinase 8)
- MIR27A (microRNA 27a)
- MT3 (metallothionein 3)
- MUC1 (mucin 1, cell surface associated)
- MYO6 (myosin VI)
- MYO7A (myosin VIIA)
- NOTCH1 (notch receptor 1)
- PAK1 (p21 (RAC1) activated kinase 1)
- PARD3 (par-3 family cell polarity regulator)
- PARD6A (par-6 family cell polarity regulator alpha)
- PDE4D (phosphodiesterase 4D)
- PECAM1 (platelet and endothelial cell adhesion molecule 1)
- PGR (progesterone receptor)
- PIK3CG (phosphatidylinositol-4,5-bisphosphate 3-kinase catalytic subunit gamma)
- PKP1 (plakophilin 1)
- PRKACA (protein kinase cAMP-activated catalytic subunit alpha)
- PRKCA (protein kinase C alpha)
- PTPN6 (protein tyrosine phosphatase non-receptor type 6)
- RAPGEF3 (Rap guanine nucleotide exchange factor 3)
- RARB (retinoic acid receptor beta)
- RELN (reelin)
- RHOA (ras homolog family member A)
- SRC (SRC proto-oncogene, non-receptor tyrosine kinase)
- TERF2IP (TERF2 interacting protein)
- TNF (tumor necrosis factor)
- TP53 (tumor protein p53)
- TWIST1 (twist family bHLH transcription factor 1)
- USH1C (USH1 protein network component harmonin)
